# FCRL2

Organism: Homo sapiens
Source: miEAA, miRTarBase mature

microRNAs (19):
hsa-miR-191-3p, hsa-miR-4327, hsa-miR-6807-5p, hsa-miR-4252, hsa-miR-1262, hsa-miR-542-3p, hsa-miR-6720-5p, hsa-miR-6512-3p, hsa-miR-6736-5p, hsa-miR-5694, hsa-miR-661, hsa-miR-4701-3p, hsa-miR-6516-5p, hsa-miR-6499-3p, hsa-miR-6849-3p, hsa-miR-455-3p, hsa-miR-766-3p, hsa-miR-6776-5p, hsa-miR-6742-3p
